Organism: Homo sapiens
Source: Gene Ontology annotations
Aspect: biological process
Evidence codes: IDA direct assay; IMP mutant phenotype; ISS sequence or structural similarity

Genes annotated directly (8):
- DYNAP (dynactin associated protein): involved in, IDA PMID:20978158
- FGF1 (fibroblast growth factor 1): involved in, IMP PMID:18441324
- GAS6 (growth arrest specific 6): involved in, ISS
- IGF1 (insulin like growth factor 1): involved in, IMP PMID:22351760
- ITGB1BP1 (integrin subunit beta 1 binding protein 1): involved in, IDA PMID:20616313
- MT3 (metallothionein 3): involved in, IDA (occurs in endothelial cell; occurs in cerebral cortex) PMID:18295594
- NRG1 (neuregulin 1): involved in, IMP PMID:20682778
- PPIA (peptidylprolyl isomerase A): involved in, IDA PMID:23180369

GO term: activation of protein kinase B activity
Any process that initiates the activity of the inactive enzyme protein kinase B.
Identifier: GO:0032148
Synonyms: protein kinase B activation
Parent terms: is a activation of protein kinase activity
